interommatidial precursor cell
Drosophila melanogaster, FlyBase phenotype annotations (phenotypic class, or the anatomical structure affected)

Precursor of the interommatidial cells (secondary and tertiary pigment cells). From approximately 27 hours after puparium formation (APF), 25% of these cells undergo programmed cell death and the rest differentiate. This produces a structured hexagonal lattice of six secondary pigment cells and three tertiary pigment cells surrounding each ommatidium. This lattice also incorporates three interommatidial bristles and is mature by 48 hours APF.

Identifier: FBbt:00007369
Synonyms: inter-ommatidial precursor cell; IPC
Parent terms: is a somatic precursor cell

Genes whose perturbation gives this phenotype (7):
- Drice (Death related ICE-like caspase): Drice<17> (pupal stage, increased number) PMID:16645642
- ec (echinus): ec<spok> (pupal stage P6, increased number) PMID:17879315; ec<1> (pupal stage P7, increased number) PMID:17879315; ec<spok> (pupal stage P7, increased number) PMID:17879315
- Opa1 (Optic atrophy 1): Opa1<f02779> (somatic clone - Minute background) PMID:18193945
- pyd (polychaetoid): pyd<tex1> (pupal stage, increased number) PMID:18423436; pyd<hs.PT> (pupal stage) PMID:18423436; pyd<UAS.mRFP1> (pupal stage) PMID:18423436
- rst (roughest): rst<6> (pupal stage P7) PMID:15935781; rst<6> (pupal stage P6) PMID:17428827
- S (Star): S<48-5> (pupal stage P7) PMID:17879315
- sv (shaven): sv<GMR.PS> (pupal stage, increased number) PMID:19406115
